# SB204070

Organism: Homo sapiens
Source: Probes & Drugs

Targets (29):
- SLC22A1 (solute carrier family 22 member 1): biochemical pActivity 6.0
- NPSR1 (neuropeptide S receptor 1): biochemical pActivity 7.6
- HTR1D (5-hydroxytryptamine receptor 1D): biochemical pActivity 5.42
- DRD3 (dopamine receptor D3): biochemical pActivity 6.17
- LMNA (lamin A/C): biochemical pActivity 4.45
- SIGMAR1 (sigma receptor chaperone 1): biochemical pActivity 7.5
- HTR3C (5-hydroxytryptamine receptor 3C): biochemical pActivity 6.65
- CYP1A2 (cytochrome P450 family 1 subfamily A member 2): biochemical pActivity 4.9
- ADRA1A (adrenoceptor alpha 1A): biochemical pActivity 5.73
- HTR3A (5-hydroxytryptamine receptor 3A): biochemical pActivity 6.34
- ADRA2C (adrenoceptor alpha 2C): biochemical pActivity 6.17
- PMP22 (peripheral myelin protein 22): biochemical pActivity 4.02
- CHRM1 (cholinergic receptor muscarinic 1): biochemical pActivity 5.05
- HTR2B (5-hydroxytryptamine receptor 2B): biochemical pActivity 7.28
- HTR3D (5-hydroxytryptamine receptor 3D): biochemical pActivity 6.65
- HTR3E (5-hydroxytryptamine receptor 3E): biochemical pActivity 6.65
- CYP3A4 (cytochrome P450 family 3 subfamily A member 4): biochemical pActivity 5.5
- ADRB1 (adrenoceptor beta 1): biochemical pActivity 6.0
- HTR3B (5-hydroxytryptamine receptor 3B): biochemical pActivity 6.65
- HTR2C (5-hydroxytryptamine receptor 2C): biochemical pActivity 6.9
- TMEM97 (transmembrane protein 97): biochemical pActivity 7.19
- DRD1 (dopamine receptor D1): biochemical pActivity 6.0
- CYP2D6 (cytochrome P450 family 2 subfamily D member 6 (gene/pseudogene)): biochemical pActivity 5.9
- HTR2A (5-hydroxytryptamine receptor 2A): biochemical pActivity 6.02
- ADRA2A (adrenoceptor alpha 2A): biochemical pActivity 5.82
- ADRB2 (adrenoceptor beta 2): biochemical pActivity 6.0
- THRB (thyroid hormone receptor beta): biochemical pActivity 5.45
- HTR4 (5-hydroxytryptamine receptor 4): biochemical pActivity 9.9
- HRH1 (histamine receptor H1): biochemical pActivity 5.33
